Organism: Homo sapiens
Source: Rat Genome Database disease ontology annotations
Evidence codes: IAGP association of genotype and phenotype

Genes annotated directly (1):
- CLN6 (CLN6 transmembrane ER protein): IAGP from ClinVar; IAGP from OMIM; IAGP from ClinVar PMID:21549341; 2 more

Disease: neuronal ceroid lipofuscinosis 6B
A neuronal ceroid lipofuscinosis that is characterized by adult-onset of progressive myoclonus epilepsy, ataxia, loss of motor function, dysarthria, progressive dementia, and progressive cerebral and cerebellar atrophy on brain imaging and has material basis in homozygous or compound heterozygous mutation in the CLN6 gene on chromosome 15q23.
Identifier: DOID:0110730
Synonyms: CEROID LIPOFUSCINOSIS, NEURONAL, 6B (KUFS TYPE); CLN4A; CLN6B; neuronal ceroid lipofuscinosis 4A; neuronal ceroid lipofuscinosis 4A (Kufs type), autosomal recessive; neuronal ceroid lipofuscinosis 4A, autosomal recessive
Parent terms: is a autosomal recessive disease; is a neuronal ceroid lipofuscinosis
